Gene list: MP_INTERDIGITAL_WEBBING
Species: Mus musculus
Database: MSigDB 2026.2.Mm, Mammalian Phenotype Ontology
Description: fold of skin, or web, between the toes that is not normally present
Exact source: MP:0000571

Members (15):
Gli3, Rara, Apaf1, Adamts20, Smoc1, Grip1, Hoxd13, Phgdh, Grhl2, Bhlha9, Ripk4, Chuk, Adamts5, Hoxa13, Zbtb16
